Organism: Homo sapiens
Source: Enrichr library Rummagene transcription factors
Set type: gene sets mined from supplementary tables of open-access papers
Resource: https://rummagene.com/

Genes (181):
ACTG2, ADGRA2, ADORA2B, ADRA1B, ALDH1A3, ALPK1, ANO4, ANXA3, ARHGAP18, ARHGDIB, ARSJ, ATP10B, ATXN1, B4GALT1, BEAN1, BGN, BHLHE40, BNC2, CBR3, CCDC3, CCPG1, CD44, CDH11, CDH13, CEBPD,
CEMIP, CHGA, CHSY3, COL12A1, COL13A1, CPD, CTSC, CYBRD1, CYP1B1, DACT1, DCAF6, DCBLD1, DENND1B, DNAJC12, DOK6, DPYD, DRC4, ECM1, EDN1, EDNRA, EGF, EGFLAM, EMILIN2, ENDOD1, ENG,
ENTPD1, EPAS1, EPDR1, EPHB1, EPS8, FAM110B, FAM241A, FAM43A, FAR2, FHDC1, FHL1, FLI1, FLNB, FRZB, FZD6, GBP1, GBP2, GBP3, GLRX, GRAMD2B, HCLS1, HEPH, IFIT2, IGFBP3, IGFBP6,
IGFBP7, IL13RA1, IL1A, IL1R1, IL1RAP, IL7R, INKA1, ITGA1, ITGA10, ITGA11, ITGA4, JAK1, LAMA2, LAMC3, LAPTM4A, LOX, LRRC32, LRRC8C, LY96, MARCHF4, MATN3, MEF2C, MMP15, MNDA, MOXD1,
MT1X, MT2A, MYLIP, MYOM1, NCAM2, NDP, NDRG1, NFIA, NGFR, NPY, NTF3, NTM, OLFML1, OSMR, PCP4, PDGFRA, PDZD2, PKDCC, PLAU, PLAUR, PLEKHF1, PLEKHH2, PLXNA2, PPIC, PRAG1,
PRNP, PRRX1, PTGFRN, PWWP3B, PYHIN1, RAPGEF5, RASIP1, RCSD1, RECK, RGS16, RHOU, RNF43, ROPN1, ROPN1B, SCRG1, SEL1L3, SELENOP, SEMA5A, SERPINA3, SERPINB7, SERPINE2, SERPINI1, SH3KBP1, SHISA2, SIX1,
SIX4, SLC39A8, SMOC2, SPARCL1, SRPX, ST3GAL5, STAMBPL1, STING1, TANC1, TENM4, TF, TGFB2, TGFBI, TGFBR2, TIMP2, TM4SF1, TMEM135, TMEM154, TNC, TNFAIP3, TNFRSF19, TPD52L1, TRANK1, TRIM38, TTLL7,
ULBP1, ULBP2, ULBP3, VASH1, VWF, ZDHHC14

Gene list: PMC5830929-supp Gad.301887.117 Supplemental Table S3.xlsx-Sheet1-Upregulated Genes In CHD7-KD And CHARGE NE Cells AR
Study: PMC5830929
